thyronamine and iodothyronamine metabolism
Homo sapiens, HumanCyc, ConsensusPathDB

Genes (3):
DIO3 DIO2 DIO1
